GO term: histone mRNA catabolic process
Species: Aspergillus nidulans FGSC A4
Database: Gene Ontology annotations
Description: The chemical reactions and pathways resulting in the breakdown of histone messenger RNA (mRNA).
Identifier: GO:0071044
Parent terms: is a nuclear-transcribed mRNA catabolic process; is a histone mRNA metabolic process
Aspect: biological process
Evidence codes: IBA biological aspect of ancestor

Genes annotated directly (1):
- ANIA_05001 (uncharacterized protein): involved in, IBA
